Gene set: Consciousness Disorders
Species: Homo sapiens
Database: Harmonizome dataset CTD Gene-Disease Associations
Link: http://ctdbase.org/detail.go?type=disease&acc=MESH:D003244
Set type: disease
Association: gene-disease associations by manual literature curation
Measurement: association by literature curation

Genes (311):
CASP3, BCL2, FOS, MAPK1, TNF, ABCB1, JUN, BDNF, BAX, NPY, CASP8, MAPK3, SLC22A2, BCL2L1, IL6, DDIT3, CYP3A4, CAT, PRL, CYP2D6, EGR1, AKT1, TAC1, RELA, ABCC1,
CYP1A2, SOD2, PARP1, POR, DRD2, TP53, FAS, HSPA8, IL1B, GSTP1, GSK3B, GADD45A, TH, HSPB1, MBP, CXCL10, ADORA1, HMOX1, GSTM1, GAL, PENK, CCL2, ARC, BBC3, VEGFA,
POMC, CCND1, CRH, CYP2E1, BAK1, KCNH2, UNG, F3, ABCG2, NR3C1, MAPK8, CDKN1A, ABCC2, NOS2, NFKB1, CYP2B6, CTSL, GFAP, CXCL8, SERPINE1, FN1, MAPK14, STAT3, IL2, NR1I2,
CYP2C9, ICAM1, GABRA1, JUNB, BAD, CYP2C19, ABCC3, CFLAR, IFNG, FASLG, XIAP, DRD1, CASP9, HSPA5, TNFSF10, HSPA1A, DRD4, ADORA2A, NR1I3, GRIA2, GNAI2, IL10, FMO1, REN, HMGCS2,
NOS1, TRPV1, HSPD1, EGR2, INS, CALCA, CES2, PTGS2, GSTT1, AGT, CTNNB1, MMP9, PLA2G4A, PRKCE, TLR4, RGS4, PPARG, RAC1, NPPA, TGFB1, BCL2L11, SLC6A3, MAP2, MCL1, KRT8,
SLC22A7, COL3A1, DUSP1, MDM2, OPRM1, CNR1, HTR2C, LHB, PDYN, CX3CL1, BID, APP, HMGCS1, DHCR24, VLDLR, UGT1A6, MMP3, HMBS, GAD1, CYP7A1, ATF3, TNFRSF10B, PRKCD, ZNF207, HRH1,
UGT1A1, GRIN2A, CREB1, GRIN2B, SRM, PRLR, OXT, CCL5, ALB, HTR3A, SULT2A1, NOS3, GNAI1, IL4, AVP, NQO1, CXCL1, STAT6, IGFBP5, CLPX, PCBP1, SPARC, NFKBIA, RELN, LYN,
GAPDH, ATF5, PLAT, IL18, GRIN1, IDH2, PRKCB, VIM, LPIN1, HTR2A, GPX2, FGF2, THBS1, SLC17A6, BCL6B, PPP3CA, DUSP6, VAMP1, NPPB, COL1A1, MAP2K2, ALDH1A1, VCAM1, ODC1, SELL,
ADA, COL18A1, CYP3A5, RB1, MYC, SLC1A3, NME1, SERPINB1, ADCY6, GLRB, SOCS3, CCK, CAPN2, SNCA, NUPR1, SGK1, IGFBP4, ATF6, EGR4, MMP13, IL1A, ERBB2, GSTA2, GATA3, INHBE,
GSTM3, NFE2L2, PER2, PHGDH, PKLR, EXOG, EDN1, PMP22, GPT, CDK2, SLC22A3, NPR1, EFHD1, GAP43, ABCB11, MPO, GBP1, PPP3R1, TMEM125, CTSD, GZMA, ST13, SDS, SLC22A5, NCAN,
ALDH2, CYP27A1, S100A4, CYP1A1, CACNA2D1, GPX1, GATA5, SLC1A2, EGFR, MMP2, DLAT, ALDOA, NR4A1, NAT1, FBXL3, DPF1, IGFBP3, MSMO1, NRP1, HNRNPH1, GABRG2, COMT, ABCA1, LEP, SLC22A1,
EIF2AK3, NOCT, RAMP1, TIMP1, F2R, REPIN1, SLC16A1, CASP7, GRM1, BIRC5, OLFML3, FMO2, FOSB, CYP1B1, MAP2K1, NGF, GAD2, OAT, SLC2A1, SLC22A6, BMP4, ALAD, FNDC3A, CRHR1, CYP2C8,
CCN2, CCKBR, SNAP25, SLC3A2, DEPP1, RND2, H2AX, S100A9, CALB1, APOE, GRIN2C
